tetrahydrofolate interconversion
Homo sapiens, Harmonizome dataset GO Biological Process Annotations 2023

The chemical reactions and pathways by which one-carbon (C1) units are transferred between tetrahydrofolate molecules, to synthesise other tetrahydrofolate molecules. (Gene Ontology, GO_0035999)

Link: http://amigo.geneontology.org/amigo/term/GO_0035999
Set type: biological process
Association: gene-biological process associations from curated gene annotations
Measurement: association by literature curation

Genes (9):
MTHFD1, MTHFD1L, MTHFD2, MTHFD2L, MTHFR, MTHFS, SHMT1, SHMT2, TYMS
